# LINC complex, quiescent cells

Organism: Homo sapiens
Source: Harmonizome dataset CORUM Protein Complexes
Set type: protein complex
Association: protein-protein complex associations from curated complexes
Measurement: association by literature curation

Genes (7):
- E2F4 (E2F transcription factor 4)
- LIN37 (lin-37 DREAM MuvB core complex component)
- LIN52 (lin-52 DREAM MuvB core complex component)
- LIN54 (lin-54 DREAM MuvB core complex component)
- LIN9 (lin-9 DREAM MuvB core complex component)
- RBBP4 (RB binding protein 4, chromatin remodeling factor)
- RBL2 (RB transcriptional corepressor like 2)

Link: http://mips.helmholtz-muenchen.de/genre/proj/corum/complexdetails.html?id=5596
